Petaurus breviceps: curated Gene Ontology annotations
Source: UniProt-GOA
Evidence codes: ISS sequence or structural similarity

NADH dehydrogenase (ubiquinone) activity (molecular function, GO:0008137)
- MT-ND4L (NADH-ubiquinone oxidoreductase chain 4L): enables, ISS

mitochondrial inner membrane (cellular component, GO:0005743)
- MT-ND4L: located in, ISS

respiratory chain complex I (cellular component, GO:0045271)
- MT-ND4L: part of, ISS
